MP_ABNORMAL_SYNAPTIC_PHYSIOLOGY
Mus musculus, MSigDB 2026.2.Mm, Mammalian Phenotype Ontology

any functional anomaly of the membrane junction site of a nerve cell to a target cell, such as another nerve cell, an effector cell, or a sensory receptor cell; transmission of nerve impulses may be mediated by chemical or by electrical means

Exact source: MP:0021009

Members (1113):
Trpc4, Slc12a6, Zdhhc8, Ckmt1, Slc24a5, Smarcb1, Patl1, Clstn3, Caln1, Pak3, Trappc2l, C1ql1, Mpzl1, Lpar1, Ndrg1, Prss3b, Rims1, Htr1f, Serpine2, Jade2, Pten, Cpne6, St3gal5, Homer1, Cadps2,
Atf7, Nedd4, Cdh8, Ehmt1, Fkbp10, Hif1an, Plod1, Chrna1, Cln6, Dtx1, Asap2, Arih1, Cox18, Oser1, Nrgn, Nos1ap, Arl8b, Vps37d, Nalcn, Pex10, Fgf20, Grn, Chrm5, Slc6a5, Septin2,
Caly, Afdn, Yae1d1, Lrrc4b, Caprin1, Kcna1, Vps13a, Clcn1, Rundc3a, Zdhhc7, Cd27, Dgkg, Trappc2b, Ret, Hook3, Mccc2, Cadps, D130043K22Rik, Prex1, Dhx15, Limd1, Gad1, Dgke, Calb2, Gabra4,
Oprk1, Mvp, Add2, Ltbp3, Slitrk4, Eef1a2, Grk5, Thrb, Ebf1, Sstr1, Gal3st1, Slc9a9, Pcp4, Parp1, Dyrk1b, Nos3, Iah1, Elovl4, Sstr2, Dipk1c, Palm3, Prkacb, Eya1, Adcy1, Grik2,
Fam53a, Chmp3, Mapt, Mas1, Kcnj9, Grm1, Clic5, Nemp2, Dapk1, Abca13, Cib2, Nsf, Chd8, Ncf1, Rab10, Gabra1, Doc2a, Dpf3, Il20rb, Dhcr7, Kcnh3, Chrna7, Fosb, Gtf2ird1, Ube3a,
B3gat1, Bace1, Chat, Lmod3, Arvcf, Bcan, Col13a1, Fitm2, Zscan10, P4ha2, Arc, Selenot, Il1rapl1, Crybg1, Rab3gap1, Kcng1, Srgap3, Nova2, Il6st, Trmt10a, Dlx6os1, Thop1, Drd2, Plaa, Camk4,
Syngr1, Gpr37, Mir34a, Clip2, Ppp1r9b, Kdm3a, Map7, Mphosph9, Anks1b, Rbm25, Wbp1l, Sez6, Nrsn1, Arpp21, Mipol1, Pah, Stxbp5l, Ap3d1, Gfap, Trpm7, Akt1, Tbr1, Stx1b, Lrrc7, Jun,
Vdac1, Ptpn4, Dnajc5, Zic2, C1qa, Mmd, Kcnh6, Gabrd, Adcy2, Camk2a, Bptf, Pole2, Lrp8, Tmem51, Pcm1, Hdac2, Fabp7, Ctsk, Ncald, Tyrobp, Col9a2, Grid1, Fbxo30, Ppara, Foxn4,
Rgl1, Tcf4, Lyst, Nlgn3, Apcdd1, Aspa, Tspan7, Cplx1, Lhx5as1, Grxcr1, Gabrg2, Slc12a5, Gripap1, Utrn, Grin3a, Dbndd2, Hcn2, Ptprz1, Chst3, Mapk8ip1, Slc44a4, Ube3c, Nlgn2, Hipk3, Fbxl20,
Elmod1, Rp9, Fgf7, Klhdc7b, Rarb, H2-M3, Mir501, Syn2, Fzr1, Tmem8b, Syn1, Lpin2, Slc17a7, Sh3rf2, Snx14, Bex2, Cacna1c, Syn3, Ptdss1, Kank1, Drg2, Slitrk5, Sipa1l2, Trim67, Rimbp2,
Grm7, Prkar1b, Prl7d1, Tbck, Adap1, Tmem225, Spop, Setmar, Nptn, Hmgn3, Dagla, Kctd13, Entpd1, Dvl1, Caskin1, Nppc, Hivep1, Cdc42ep4, Amotl2, Lrrc2, Smim8, Caskin2, Eps8, Cdca7l, Atp5f1b,
Fam117a, Tor1a, Raver1, Wasf1, Chrd, Nr2f6, Mgat2, Adra1d, Kbtbd8, Plaur, Prnp, Cep19, Mtmr10, Crebbp, Elfn2, Mcidas, Kcnab1, Trim3, Snca, Vamp2, Comt, Phf21b, Iqsec2, Gnb1l, Dnaaf9,
Tbc1d24, S1pr2, Muc5b, Foxn3, Pde4b, Unc13a, Timp2, Gdi1, Stac3, Trp53inp2, Fam135b, Laptm4a, Klk8, Ptp4a2, Efna3, Nexmif, Ap3m2, Dlg3, Rasgrf1, Ogfod3, Ccdc9b, Myh1, Efnb3, En1, Ctnnb1,
Poglut2, Gnaq, Usp53, Slc17a8, Grik3, Lzts1, Cnr1, Lmcd1, Crbn, Mat2a, Phyh, Mreg, Cpeb3, Alg13, Abcb9, Evc2, Nsmf, Cplx2, Prmt8, Foxp2, Tmem175, Hunk, Ypel2, Unc80, Cdr1os,
Cacna1b, Mtmr3, Fbxo22, Pip5k1c, Thy1, Chrng, Rnf10, Itpka, Wdr62, Dhx9, Camk2b, Lef1, Gria4, Dner, Gmppa, Vrk3, Calca, Tnfrsf1a, Grin2a, Lrrk2, Spred1, Afg3l2, Ctc1, Hmgxb4, Cmya5,
Letmd1, Kif3b, Sorbs2, Mag, Prkra, Yipf5, Slc9a4, Begain, Dym, Man2b1, Cckbr, Cacna1e, Scn9a, Zfp804a, Shank3, Gabra2, Bicral, Cntnap5a, Dact1, Triobp, Strbp, Crmp1, Kcnip3, Akap5, Ncam2,
Cntnap4, Scn2a, Lnx1, Abce1, Mov10, Prdm8, Ppfia3, Fbxo9, Stau2, Grm2, Epg5, Mapk9, Nrtn, Tspan6, Pak2, Gdnf, Apeh, Ap4e1, Rnf19a, Neurod2, Foxo3, Kcnc1, Ptprt, Ryr2, Trib2,
Trpm1, Usp50, Nrg1, Galr1, Syt2, Syde1, Hip1r, Sptbn2, Cacna1g, Camk1, Nedd4l, Cad, Chrnb1, Atg4b, Ccsap, Musk, Creb1, Ubl4b, P2rx4, Aldh3a2, Herc3, Ctnna2, Glra2, Myo6, Ank3,
Rgs14, Marveld2, Iqgap2, Bckdk, Vrk2, Erc2, Frrs1l, Rock2, Pacsin1, Itsn1, Lats1, Pbrm1, Zdhhc17, Chrna9, Kalrn, Ednra, Mbd1, Gne, Kcnj8, Slc29a1, Chrm3, Trpc3, Ubqln4, Prkd2, Gsk3b,
Scn11a, Jkamp, Slc17a6, Nell2, Cdk5r1, Adnp2, Elfn1, Sctr, Hmx2, Cacna2d1, Ptma, Cep85l, Grid2ip, Bach2, Bscl2, Kcnmb2, Tnfrsf1b, Ajap1, Adgrl1, Clrn2, Grm5, Pclo, Ptpre, Sct, Kcnd2,
Pax6, Car7, Chrne, Slc2a3, Me1, Chmp4c, Shisa7, Nufip2, Adcyap1r1, Lmo1, Mapk8ip2, Gria1, Trdmt1, Stx1a, Usp29, Sun1, Cacng8, Psap, Kidins220, Lypd1, Fzd3, Stxbp5, Rasgef1b, Dgcr8, St8sia4,
Glra3, Marchf6, Gnao1, Tamalin, Cacnb4, Rln3, Uchl1, Hdc, Atxn1, Hyls1, Nrxn1, Zfp260, Trap1, Asic1, Rps6kc1, Rora, Adcy8, Ntsr1, Inpp4a, Mgmt, Rnase1, Ssc4d, Nrxn3, Gjd2, Six1,
Kcnn2, Ank2, Ncan, Plppr4, Clptm1l, Dhx8, Krt8, Tmem145, Clvs1, Nrg3, Clrn1, Sorcs3, Znhit6, Usp31, Dao, Sbf1, Synpo, Stac2, Setd1a, Nfic, Pomk, Cyfip1, Stxbp1, Myc, Lgmn,
Stard10, Aph1c, Brd4, Mpz, Baiap3, Zfp609, Cnga2, Elp6, Hspg2, Prkcg, Mmp20, Ythdf1, Grm6, Ifi44, Slc9a3, Fgd5, Clstn1, Arhgap31, Tac2, Ankrd11, Qsox1, Eif2a, Dcx, Atp9a, Grin2b,
Trpv1, 5031439G07Rik, Spns1, Grik4, Mpi, Zfp280d, Zgpat, Slc32a1, Aoc1l1, Doc2b, Gad2, Ip6k1, Dusp12, Hjv, Erlec1, Cfap97d1, Ifng, Tspan13, Ubox5, Pink1, Dtnbp1, Fam53b, Hpdl, Klhl17, Rell1,
Rps6ka5, Fgf22, Pnma8b, Chrdl1, Dgkb, Sulf2, Pcdh17, Trpc5, Sardh, Lrsam1, Zfp787, Zbtb10, Chrm2, Opa1, Gh, Aire, Eps8l2, Setd3, Eif4g1, Kcna2, Pum1, Men1, Chrm1, Grik5, Vdac3,
Gnai1, Ercc3, Grm8, Ddx39a, Ccdc88a, Dnm1l, Notch3, Cc2d1a, Spred3, Id3, Prep, Syngap1, Dbn1, Adora1, Cbln1, Eprs1, Pick1, Htr2c, Colec10, Slc6a2, Slc24a2, Sp4, Adgrv1, Atxn7, Endod1,
Park7, Mmp3, Kif17, Lhx6, Dars1, Wdr33, Rab6b, Tmod2, Bbs4, Rsf1, Ryr3, Slc6a4, Lrfn4, Ksr1, Nsun5, Otog, Nrn1, Cramp1, Smn1, Atrx, S1pr4, Gstm6, Esr2, Fam162a, Arid1b,
Gabra3, Alpk2, Mid1, Drd1, Slitrk3, Git1, Avpr1a, Mical2, Myo5a, Nos1, Pfn2, Bdnf, Dqx1, Rnf112, Runx3, Icam5, Cacna2d2, Gria2, Gsg1l, Erbb4, Tspyl2, Pak1, Trip12, Mta3, Sv2a,
Gprasp2, Prkcq, Tnc, Gatm, Slc24a4, Rabgap1, Ptprd, Prrt1, Igsf11, Shisa9, Ecpas, Vldlr, Dlgap4, Mboat1, Clcn3, Sra1, Gabrb3, Limk1, Clstn2, Ptgs2, Atp8b1, Slc25a12, Slc8a3, Dpysl4, Nkapd1,
Dlg4, Rab3a, Prag1, Gpcpd1, Scn4b, Dctn6, Thtpa, Mmp9, Slitrk2, Rps23rg1, Celf4, Otoa, Npc1, Stbd1, Chrna2, Madd, Tspoap1, Ezh1, Shank2, Lgi1, Emilin3, Tle4, Reln, Asic3, Calhm2,
Clk2, Baiap2, Hrh3, Dnm1, Aplnr, Edar, Tprn, Ptpra, Retreg3, Tsc2, Map6, Setd2, Cacnb3, Spag7, Plat, Oprl1, Dnmbp, Lyz3, Kcnj6, Ccdc30, Pgc, Impa2, Srsf11, Cspg5, Ube2a,
Ambra1, Grik1, Lepr, Mecp2, Mir324, Efr3b, Cacng4, Fyn, Nme6, Ctnnd2, Aven, Kcne1, Dlgap3, Atp6v0a1, Gfra1, Osbpl8, Duox2, Ttc28, Mbp, Adarb1, Iqsec3, Gpr158, Gm4922, Shank1, Twist1,
Pcgf3, Adcy3, Usp38, Fam20c, Masp1, Pogz, Cep128, Scn1a, G3bp1, Htr1a, Pdlim5, Smchd1, Itm2b, Atp1a3, Ckb, Gabbr2, Ntsr2, Mdk, Tmem203, Dlat, Gm41261, Slc6a9, Lama2, Adgrb1, Rnf43,
Dscaml1, Clta, Col6a3, Synj1, Gabrb1, Srr, Dlgap2, Itpr1, Otud7a, Stoml2, Aak1, Syt1, Slc5a5, Bcas1, Chrm4, Egr3, Ptn, Hnrnpab, Atad1, Mogat2, Stim2, Nhlrc1, Rem2, Zmym2, Plcb4,
Ftsj1, Ppp2r5d, Hgsnat, Lamb2, Vdr, Chd2, Cck, Cops7a, Wwc1, Gabbr1, Rin1, Mllt6, Cacna1a, Cars1, Fxr2, Ccr7, Nmt1, Klk15, Ly86, Sirpa, Pdzd8, Chrna3, Oprm1, Lrrtm3, Atp1a2,
Sf3b2, Hoxa2, Hmgn5, Hmgn1, Otof, Kcnq2, Mmp2, Rbfox3, Slc44a1, Lrrtm4, Mib2, Hivep2, Pianp, Rtn4, Baiap2l2, Usp7, Chst10, Unc13c, Tmprss6, Mtnr1b, Rnf103, Panx2, Cd247, Nhlh1, Tnik,
Chrna4, Rapsn, Lynx1, Laptm4b, Cbarp, Bex3, Bbox1, Cacna1h, Slc18a3, Eif2ak4, Kcnma1, Dpp6, Kcnt1, Adra2a, Spr, Tdo2, Glra1, Agrn, Kyat3, Dlg2, Colec12, Zdhhc24, Vps54, Abi2, Tmem108,
Fbxw18, Ctsa, Slc6a1, Scn8a, Lhfpl4, Fmnl2, Phf8, Dhfr, Tax1bp3, Gpr88, Tmem212, Slc7a10, Plekhm1, Lrfn3, Gipc3, Runx2, Pjvk, Prrt2, Jade3, Slc5a7, Chrnb2, Arhgef12, Igsf9, Bsn, Gdpd5,
Tafa5, Nlgn1, Ppm1g, Nin, Tmem222, Gal, Ppp1r9a, Ralbp1, Gabrb2, Car1, Arhgef6, Taar1, Cd44, Tox, Grm4, Igsf21, Gars1, Arhgap32, Dusp16, Grin1, Tmem138, Fezf2, Arrb1, Nr2f1, Atp6v1c1,
Tbc1d22b, Lonp1, Snap25, Mapk3, Tbx1, Nek1, Ppp1r1a, Tulp3, Bcorl1, Slc6a3, Ror1, Mamld1, Rps6ka3, Snap91, Nrp2, Xkr5, Cybb, Zfp326, Shc1, Kif13a, Zbtb42, Immp2l, Atosb, Gabrq, Fgf14,
Camkk2, Eif2s1, Arf4, Zfp521, Aff2, Cdh2, Kdm3b, Spock1, Dhx58, Prss57, Slc1a3, Cpeb1, Dpysl5, Usp14, Cyfip2, Pcdh9, Mbnl2, Maf, Epha4, Clptm1, Plcb1, App, Neto1, Gria3, Irgc,
Cltb, Slc7a8, Tmem59, Ctsc, Prrg4, Nrxn2, Neurl4, Kcna5, Prkn, Fgf13, Gabra5, Snph, Fus, Grin2c, C3, Smarcd2, Clmn, Ddc, Mboat2, Grid2, Tmem35a, Zbtb16, Abcc9, Dennd2d, Pgcka1,
Ntrk2, Nrp1, Cs, Tead1, Pou2af3, Cacng2, Poc5, Frmd5, Eif4ebp2, Lrfn2, Nrcam, Arhgef9, Scamp5, Homer2, Bicd1, Disc1, Ywhaz, Slc18a2, Ptger2, Tlcd3b, Mapk8ip3, Tmtc4, Meis1, Galr2, Cd47,
Sst, Lbr, Ston2, Fmr1, Nbea, Slc8a2, Vgf, Btbd9, Septin5, Srcin1, Upf3b, Idh1, Ophn1
